Organism: Homo sapiens
Source: Enrichr library BioPlex 2017
Set type: proteins that physically interact with the named protein or belong to its complex
Resource: http://bioplex.hms.harvard.edu/

Genes (22):
- NMT1 (N-myristoyltransferase 1)
- FLYWCH2 (FLYWCH family member 2)
- BRCA2 (BRCA2 DNA repair associated)
- WNK1 (WNK lysine deficient protein kinase 1)
- GMNN (geminin DNA replication inhibitor)
- ENDOG (endonuclease G)
- SF3A3 (splicing factor 3a subunit 3)
- DNAJB5 (DnaJ heat shock protein family (Hsp40) member B5)
- DCP1B (decapping mRNA 1B)
- DNAJC13 (DnaJ heat shock protein family (Hsp40) member C13)
- QRICH1 (glutamine rich 1)
- C3orf38 (chromosome 3 open reading frame 38)
- ZNF318 (zinc finger protein 318)
- EDC4 (enhancer of mRNA decapping 4)
- HSF1 (heat shock transcription factor 1)
- YAP1 (Yes1 associated transcriptional regulator)
- KLHL18 (kelch like family member 18)
- BCORL1 (BCL6 corepressor like 1)
- DCP1A (decapping mRNA 1A)
- EDC3 (enhancer of mRNA decapping 3)
- ZNF703 (zinc finger protein 703)
- HSF2 (heat shock transcription factor 2)

Set: BAG4
